Polyglucosan body disease adult
Homo sapiens, Enrichr library Rare Diseases AutoRIF Gene Lists

Set type: genes associated with a disease
Resource: https://amp.pharm.mssm.edu/geneshot/

Genes (17):
- COL4A1 (collagen type IV alpha 1 chain)
- EPM2A (EPM2A glucan phosphatase, laforin)
- GAL (galanin and GMAP prepropeptide)
- GAN (gigaxonin)
- GBE1 (1,4-alpha-glucan branching enzyme 1)
- GFAP (glial fibrillary acidic protein)
- GYG1 (glycogenin 1)
- HEXA (hexosaminidase subunit alpha)
- LMNB1 (lamin B1)
- MTM1 (myotubularin 1)
- MTOR (mechanistic target of rapamycin kinase)
- POR (cytochrome p450 oxidoreductase)
- PRKN (parkin RBR E3 ubiquitin protein ligase)
- RBCK1 (RANBP2-type and C3HC4-type zinc finger containing 1)
- SNCA (synuclein alpha)
- TGM5 (transglutaminase 5)
- VCP (valosin containing protein)
